Organism: Homo sapiens
Source: Harmonizome dataset BioGPS Human Cell Type and Tissue Gene Expression Profiles
Set type: cell type or tissue
Association: gene-cell type or tissue associations by differential expression of gene across cell types and tissues
Measurement: gene expression by microarray

High expression (834):
DEFA5, FABP6, ENPEP, ARMCX5, APOBEC1, AADAC, TUBAL3, DHRS11, ACSL5, TMPRSS3, GIP, SLC51B, SLC5A1, DGAT1, H3C2, OLFM4, CDS1, DEFA6, TM4SF20, GBA3, VSIG10, LINC02210, SLC35G1, IGKV1-5, CYP3A5,
MTTP, APOA4, GKN1, AKR1B10, VIL1, SAR1B, TMEM45B, CLDN15, MYO1A, MAF, CCL13, ANPEP, ALPI, MUC17, MEP1A, SLC10A2, MEP1B, REG3A, LIPF, RBP2, GIPC2, REG4, ADAMDEC1, SI, GREM2,
CYP3A4, BTNL8, CHP2, PLCB3, MALL, ANXA13, SEC24A, DNASE1, MS4A8, MXRA5, UGT2A3, GALM, ADGRG7, VDR, INAVA, MOCS2, SMAD4, GSTM4, CREB3L3, OAT, GSTA1, CBR1, RBKS, CDHR2, ATP5PF,
ANO10, SYNJ2BP, LACTB2, JCHAIN, IGLV3-19, SULT1A2, FUBP3, GNA11, RNF128, SLC35D2, FOXF1, C5orf22, XPNPEP1, CYP2C18, TMED2, PARD6G, COX11, RASSF3, HAND1, CASP6, ACAA2, PRELID3B, SULT1A1, GNG12, MISP,
MYL12B, EPHB2, GLOD4, GOLPH3, TNC, EPPK1, HNRNPH2, GOLGA4, SLC33A1, TSPAN12, FABP1, TMED7, FUT2, TMEM177, CDX1, RPS14, UQCRC2, SPINK4, SPON1, PTCH1, ANKRA2, PLAT, MLEC, KCTD3, SLC25A20,
HSDL2, CPNE3, SCP2, SUCLG2, SEC24D, HTATIP2, IGLV1-40, MRPL19, RPL9, LMNB1, CES2, TMC5, CNOT6, FPGT, KRT20, GUCY2C, SLC25A24, DMBT1, CALML4, TOX3, RNF186, PPP1R14D, VNN1, CLRN3, CYP2J2,
CLCA1, XPNPEP2, OTC, HAPLN1, GMDS, CCL25, MUC2, TMT1B, SLC26A3, TM4SF5, SOSTDC1, CASP7, SCUBE2, ADTRP, PGC, CCL8, IGKV3-20, SLC6A4, SLC2A2, ST6GALNAC1, DDC, GPA33, MAB21L2, CLDN7, MGAM,
MUC13, ETNK1, IGKV4-1, SLC7A9, SULT1C2, SCIN, PLS1, LGALS4, ACOX1, WASL, RETSAT, TMEM135, EPCAM, CDC50B, CPS1, SGPL1, INIP, CCL11, SEC23A, FZD5, PTER, RAB11A, KLF5, G6PC1, SH2D1B,
NTS, B3GNT3, GATA6, DNAJA2, HIBCH, REG3G, PANK1, SSR1, ACTL6A, XYLT1, ABCG5, RPL39, CCDC6, FAM120A, PEX11A, NPC1L1, SLC39A4, GUCA2A, RPS25, AHR, AIG1, KLF10, PTGR1, TMEM165, SLC25A13,
SLC37A1, SLC1A1, CCZ1B, GATA4, TM9SF3, LYZ, HKDC1, LRIG3, MEX3C, ARRDC4, ADH5, ARL1, MID1, GCNT1, REG1A, ATP5MC3, SLC35B1, ZNF3, MAOA, MAGT1, ETFDH, TMEM41B, MAN1A1, CTNND1, CPT2,
BDH2, ITLN1, TDP2, CXCL14, ANXA4, OR1L1, ADH1C, RP2, CARMIL1, ACTG2, LIN7C, FAM3B, RAB1A, ERBB3, PGRMC2, PPP1CB, PLA2G2A, RAB2A, NRIP1, TSPAN8, IGKC, JOSD1, SLC16A11, RGMB, HMGCS2,
B3GNT5, DUSP11, HEPH, AKR7A3, AKR1C3, PBLD, F2RL1, C6orf58, MS4A4A, PCK1, SLC22A5, ZG16, KHK, SPINK1, CYP4F2, ABCG2, SULT2A1, APOC3, GPX2, PRSS3, IGLV4-60, GSDMB, TKFC, PNLIPRP2, IGLJ3,
TM4SF4, SLC46A3, FERMT1, CDH17, CXCL6, HDHD3, PLVAP, CDHR5, PRSS2, NR1I2, CIDEC, TMEM100, REG1B, AGR2, LRRC1, CAAP1, PROCR, TMEM38B, APOA1, CYBRD1, NR1H4, VIP, ALDH1A1, PCBP2, CDH1,
GREM1, HNRNPK, CNDP2, FUCA2, MAVS, VPS13A, ATP10B, MOB3B, IDH3A, CNIH4, HSD17B11, HADHA, C1QC, CNIH1, GRK5, COXFA4L3, GK, MAOB, SPSB1, RB1, ALG14, OR52H1, SLC2A5, YTHDF3, PCSK5,
MRGPRF, SLC35A3, BPHL, SULT1B1, SRPK1, MAPK13, MSRA, ETS2, PCK2, SUCLG1, UGDH, PANK3, TMEM33, TIMCC, RAB4A, ZNF555, BMPR1A, RFK, MGST3, ARFIP1, CDCA7, SRP9, MANSC1, PDIA3, GPC4,
NDUFA9, TM9SF2, PMM2, TMEM106B, CRYL1, SYNM, MAPK1IP1L, ETFA, SDHD, EPB41L4B, AP3S1, IFIT5, MGAT4B, GAREM1, TMCO1, PODXL, PRRC1, ISOC1, RNPEP, HCCS, MRPL52, PLSCR1, RBM15B, SLC40A1, TCF7L2,
NRAS, ALDOB, GALNT12, SACK1D, IL22RA1, PDZRN3, GCNT3, DPAGT1, KCNS3, LGR4, SLC20A2, GPR35, ADH6, VPS4B, SLC44A4, BCL10, PRR15L, F2R, EPHX2, PDZK1, SLC3A1, HSD17B2, TNFRSF17, ESRP1, PCDH18,
GCG, LOXL2, TMPRSS2, APOB, VEGFD, EHF, CLDN3, TCF21, ELF3, USH1C, CORO2A, NAT1, STAP2, PECR, TAPBPL, KDR, DPT, ANXA7, PPP1R12B, HOXB5, PGAP1, UGT3A1, LGALS3, ADH1B, FAM3C,
SMPDL3A, CAPZA2, DCPH1, CYP3A7, NDUFA6, IGHA1, MTARC2, SIAH1, COL15A1, DOK4, DSG2, TSPAN13, BET1, DOLPP1, EIF1AX, ACKR3, RNF5, PPA2, EGLN1, GCLC, EIF4E, SLC30A1, ASPN, PEPD, AZIN1,
PLN, SDHC, SRGAP1, LASP1, ENAH, KRT8, PPP1CC, IDH1, LIPA, ALDH18A1, RUFY2, EI24, FUT8, YES1, SLC13A2, CREBBP, CD164, TSPAN15, SLC28A2, CD209, PDGFC, CD2AP, UGT2B28, MRPS21, SRD5A1,
SEPHS2, CTNNB1, FDX1, AMPD1, CAPN5, OR4D1, CIDEB, FAR2, VSIG4, TFG, TOX, DSTN, SPTLC1, TYRP1, DPEP1, TMEM183A, GSR, PDK4, EAPP, HADHB, SKIC8, SLC37A4, PPIC, HEBP1, SOCS6,
CASP1, ST14, LRIG1, MYO1D, SELENOP, TOM1L1, SLC25A32, ACY3, IGLV2-23, MARCHF6, ACOX2, LINC00479, KLF11, TMEM267, PDSS1, FBP1, CNN1, HPGD, ACE2, FUT4, SLC36A1, TFF2, GALE, FOXF2, SLC25A15,
EMCN, MMP1, HSD11B2, CCL18, FCGBP, P2RY14, FZD7, DDX52, PLIN2, GCHFR, IGHM, RYK, AP1AR, B2M, SPTSSA, PLEK2, SLC12A2, ITGA6, SDHAP1, LUM, PAIP1, FBXW2, GPR155, PTGER4, MME,
HLA-DPA1, SEH1L, PTGES3, DNASE1L3, MAD2L1, WLS, NKD1, NET1, EDNRB, SDHAF3, CSNK1G3, RPS8, SYNPO2, MRPS35, PPP1R2, RBM22, GNG10, GCA, ARL5A, ELAPOR1, ID1, RNASE4, CCND2, SETD4, TFB2M,
CRTAP, THOC7, LDAF1, SMUG1, FAT1, MYLK, COL14A1, COA3, PTGFRN, NCOA2, TM4SF1, IL10RB, ACO1, LTBP1, CREBZF, OLFML3, SLMAP, TPD52, RBM3, EXT1, CHMP3, SLC39A14, TMEM80, UBA3, TMEM168,
AGPAT2, CCDC68, SP2, NR3C2, GSTT1, TMEM106C, FNBP1L, C19orf33, SDHB, SGK1, PKP2, PGCKA1, KCNMB1, HMGN4, RAB11FIP1, TBX3, SMTN, ALDH1A3, ANG, CDKN2AIP, CA9, ATP5MC1, MTMR11, HECTD3, ENTR1,
POFUT1, PIK3C2B, CIB2, NUMB, MCMBP, C11orf24, LPP, GPD1, TFF1, SNX9, NR0B2, ISCA1, NXN, GSTA3, CYB5A, LYPLA1, AIFM1, JAG1, TST, SFRP2, SNX7, IGHG3, COG5, TMEM70, DYRK2,
MYH11, C1QA, LPGAT1, FAM3D, CLEC10A, CHN2, CNN3, RGS5, RAD23B, CRIM1, EPS8, SPOP, GUCD1, WNT5A, P2RX4, PRR13, DERL1, SYPL1, RCOR1, TRMT61B, SMC1A, MTFR1, PRELID1, KCTD9, CARD10,
SORBS1, ANKS1A, IRS1, BST1, TXNDC15, A1CF, CLINT1, ERLIN2, KDELR2, GAR1, MAGOH, ELOVL7, SLC29A2, ADIPOQ, IGLL3P, GALNT3, RBM47, NCK2, TRAPPC10, KRT19, FRZB, ARHGEF12, NDUFB4, RNF125, DIABLO,
ALDH3A2, LAD1, IGL, EFNB1, S100A14, BCO1, ATP1A1, OSBP, TFF3, SMPD3, HOXC6, LGALS2, CHMP2A, CD1D, COL5A1, ABCB1, FMO5, HNRNPH1, ABCD3, DERA, GMFB, CC2D1A, ATP5PB, PPP6C, SEC22B,
ZNF562, CXCL1, TMEM131, HSD17B4, TAC1, AOC3, FABP2, KYAT3, SORD, TRIM14, C1QBP, SERINC5, MYO10, CHCHD3, MATN2, TBC1D20, LRRC59, CEBPG, EIF4EBP2, KLF9, LMOD1, RAP1A, GHR, TOB1, SLC27A2,
RALGPS1, MINPP1, COLEC11, NHERF1, DIMT1, PLPP5, PDIA4, ABCB8, CYB5B, CDR2, BAG5, F11R, SEMA6D, RNASEH1, PXMP2, DHRS1, HNRNPD, POLA2, NDUFS1, SFRP1, ECHS1, BMPR2, NKD2, OGFOD3, SH3BP4,
CCND1, PIGR, CDH5, RBFA, ERAP1, KLHL35, TOMM22, NHLRC2, STT3A, SH2B3, FRAT2, CFL2, PDXDC1, REEP6, APOC2, TGFB1I1, SESTD1, LAPTM4B, HLA-DQA1, TM9SF4, SRSF3, KDELR3, KRT18, CHSY1, CAV1,
TMEM176B, EMP2, TTC28, LIMA1, ERH, PROM1, CD302, HNRNPC, ADAM9

Low expression (646):
NAGPA, NAT9, KRTAP5-8, ARSA, CCNF, IP6K1, PITPNM1, BRD9, CTNNBIP1, FAM3A, CCDC28B, PHKG2, INPP5E, PTGES, PNPLA2, SRCAP, ARMC6, RNF25, SAFB, PC, TCTN1, SPTBN4, MED25, MC1R, C11orf68,
KIR2DS4, PLEKHM2, DDIT3, UBOX5, MAPK7, NCAPH2, ZNF692, USF2, KATNB1, PPP1R10, WNT10B, POLDIP3, C6orf15, AP3B1, THOC1, FXR2, ZBTB17, GRIK5, FYB1, USB1, SNRNP70, WDTC1, LIPE, MPHOSPH10, PTCRA,
STRADA, AKAP8L, SUPT6H, HMX1, TXNRD2, CDC5L, FUZ, LHB, B3GAT3, SMG5, RBM42, IFNA7, SNX15, ARVCF, USP5, ABCB9, KCNAB2, TRAF2, SH2B1, IPPK, CYP11B2, POLR2A, NPEPL1, RSL1D1, B4GALT3,
PTAFR, EIF2B5, P3H1, TARS2, KMT2A, TSPOAP1, HDAC6, KCNE1, KIFC3, MIOS, UTY, ACTR1A, SPSB3, FKBP8, POU2F2, RBBP6, ZNF324B, OFD1, RXRB, SBF1, LRRC61, NKRF, UPF2, GGA1, ALKBH4,
CIZ1, MAP2K2, SSB, PRR14, ZNF646, WT1-AS, AP3M2, CORO7, LRCH4, MBD3, ACOT8, BAHD1, PDYN, ASB6, XPC, CAMK1G, KAT2A, MAP3K11, NOVA2, PAM16, GNB5, GDI1, POLR2L, BAP1, ZMIZ2,
MARK4, NUMA1, ZNF200, TRMT1, GP1BB, DDX51, PIGQ, RSAD1, NR1H2, SUPT5H, TUBG2, CELF3, SECISBP2, NRBP1, KLHL25, HDAC7, PLCXD1, HJURP, IRF2BP1, PRRC2A, CABIN1, TRAPPC6A, SYMPK, TRIM62, HSPH1,
MAPK8IP3, CLDN9, AP1B1, MLH3, ZSWIM8, GLMN, RUSC2, RBM4B, SENP6, QRSL1, SFSWAP, OXCT2, ZNF667, PAFAH2, UGGT2, AIP, DZIP3, GPR107, WIPF2, WIPI2, TUSC2, DNAJB1, MYO9A, FLOT2, ATXN2L,
MTMR6, IK, RAB11B, GUCY1A2, ADGRL1, RPL37A, SPAG11A, NOL8, SSH1, DHX30, WHR1, CLCN7, FNDC4, NISCH, CROCC, GJD2, WDR48, PRPF6, RIPOR1, HABP4, EGLN2, SLC6A2, ADRM1, FURIN, TBC1D9B,
RING1, USP19, TNPO2, RAD17, LZTR1, IPO4, NLGN3, ACAP1, SYNRG, PAX8, AFG3L2, DKKL1, TMA7, MAP1LC3B, UBXN1, ZNF419, TMEM39B, G6PD, PMS1, KPNA6, PIBF1, PGAP3, ZNF204P, SPN, SPATA6L,
DALRD3, HIRIP3, PPP6R3, CHI3L1, TRPC4AP, GDPD5, YIF1B, B4GALT7, CLK3, ERCC3, CHPF2, TSC1, SPAG7, TIMM17B, MRPL28, DOHH, GIT1, NAA10, TK2, ATAD3A, PSG11, C11orf16, DCTN3, PYGM, TMEM209,
AAAS, DNAJC2, HK2, GRWD1, KLC2, ALG13, PRKRIP1, MAP7D1, VAX2, PIDD1, MEF2D, GRIA1, OR1F1, ELK1, NARF, RGS3, DEAF1, AGPAT4, SLC4A1AP, EZH1, ALDH4A1, BBLN, ARHGEF2, IMPDH1, EXOC1,
TSPAN5, BANP, TANK, SELPLG, TPMT, GRIN2A, WIZ, MCM3AP, SLC38A7, EPOR, TARBP1, EIF4G3, RNF220, RPS11, AGRN, TEX11, RHOG, SLC44A2, CASC3, NOL6, CEP170, HECTD4, CNP, PHF8, YLPM1,
FNDC8, NOP56, RANBP3, RBM19, AASDHPPT, OGFR, POFUT2, BATF3, PFKL, PSKH1, ZNF787, PCM1, NME7, RAP1GDS1, GTF3C1, NDEL1, DDX46, FAM169A, MMP19, LCMT1, TPR, PHF1, METRN, GPR162, ZNF512B,
VSTM2L, CALCOCO1, PIK3C3, PNPLA6, JRK, UBXN6, TERF2IP, GPR135, FBRS, UNC119, PRKACA, KCNK7, MTNR1B, ARR3, SASH3, CCDC9, USP21, EGFL7, KRIT1, AKAP8, DNAJA1, BLMH, GOLGA2, ZNF444, FAM89B,
MEA1, APPBP2, VPS72, MEPCE, PRAF2, NOP2, RPL38, SCAF11, RPS4Y1, DCAF8, MPP3, DLX6, TCOF1, TMUB2, BCCIP, XKR8, DCTN2, MCOLN1, PI4KB, NUDC, IQSEC1, TEX264, DNTTIP2, DEPDC1, NABP2,
SDF2, DPM2, USP47, NSMF, ZNF83, ANKMY1, PIK3R4, MIER2, FKBP15, PTOV1, MCF2L, DHX16, LGALS8, PCBP1, DLEC1, LRRC8A, DDX3Y, YIPF1, CIC, DDX56, CIAO3, TAF10, DMTN, PSMC1, ELAVL3,
NPRL3, SUN2, SPOUT1, RPAP2, ZYX, DXO, PSG4, DSTYK, PRKCSH, ZNF747, METTL3, KIZ, RNF187, ZNF638, TET3, LIME1, LDHB, PPM1F, ZNF302, ACD, TMEM260, POMT1, SLC35A2, CHMP6, KIAA0513,
ZDHHC8, CHST10, ZNF12, FTSJ1, TFIP11, TRIM29, PDCD11, GDAP1L1, INTS7, CARM1, BBC3, CACNA1I, TOLLIP, TNK1, HRAS, KDM2A, POLB, INO80B, FAM193B, CRHBP, GCFC2, PLEKHA2, LARP7, PARP6, TESC,
CEP63, EIF5B, MYL10, CAPN10, GOLGA3, KYNU, ADRA1D, ST3GAL4, RXYLT1, HPF1, DAO, DYRK1B, SMU1, WDR62, UBE2Q1, ANGPTL7, TTC17, TRPT1, SNU13, MLXIPL, PILRB, CRYM, CA8, GAA, LOC100286895,
RANBP10, B9D2, ABHD17A, LENG8, LIG4, SLC66A2, NR5A1, HAUS5, MADD, MINK1, SMPD1, PNO1, FBXO41, BRCC3, ZNF268, SLC68A1, RIN1, NELFE, LYST, MNDA, RRP1, GPN3, SLC19A4P, ARFGAP2, STIM1,
POLDIP2, MON2, AKIRIN1, FOXP3, VAMP2, BRD8, PPFIA3, RALGDS, BAIAP3, RAB3IL1, PRDM4, PAGR1, ATP1A3, YTHDF1, CCND3, H2BC21, TRAFD1, OSGIN1, GNAS, PORCN, ZNF292, UTP6, UFSP2, PACS2, ORC5,
GAPVD1, GNAT2, MTHFS, PKMYT1, CCL16, OPTN, KLK11, DCP2, GINM1, KCTD13, ANKRD12, CCNT2, ARIH2, ATOSA, ZNF680, TADA3, HINT1, R3HDM4, SAMD4B, MIIP, ZC2HC1A, TNFRSF13B, SLC25A14, NCS1, CCHCR1,
WDR45, ITCH, TAMALIN, VPS16, FSCN1, MFGE8, MBTPS1, SRM, CUL1, SLC2A3, TNNI3, NAPA, MORC3, HK1, CTSV, SLC2A6, SPEN, CNPY3, FLOT1, GNB2, MUS81, FOXH1, ARHGEF1, KCNA6, GBF1,
FADS2, MED9, DHTKD1, UBL7, KRT38, MYCN, HTRA2, SNX11, PNPLA8, INTS3, POLR2C, NR2C1, ALKBH1, UBA52, FLJ20712, ETV2, PRPF3, TBC1D17, MEN1, RAD50, PARL, MAP2K5, PRTN3, AOX1, KMT2E,
ENGASE, EPHB4, CRTAC1, PLCL1, CCDC22, PPP1R15A, LRRC8B, PRDM9, SIT1, NKX2-1, EVX1, DNAJC10, TRAF3, CORT, MFN1, RNMT, SQSTM1, SYNJ2, FAP, SOD3, ENTREP3, ASH2L, COLEC10, MEG3, SFRP5,
MAP4K5, ASB1, TASOR, MATK, CRELD1, LRRC75B, KIR2DS1, SKIC2, WNT6, ADAM11, PKD1P1, POLR2F, KPNB1, PTPN13, TSR3, ZNF358, CNNM2, CCNDBP1, SLC13A3, MTIF3, DNAJC24

Gene list: small_intestine
The part of the intestine that lies between the stomach and colon, consists of duodenum, jejunum, and ileum, secretes digestive enzymes, and is the chief site of the absorption of digested nutrients. The proximal portion of the intestine. (BRENDA Tissue and Enzyme Source Ontology, BTO_0000651)
